Organism: Saccharomyces cerevisiae S288C
Source: Gene Ontology annotations
Aspect: biological process
Evidence codes: IMP mutant phenotype

Genes annotated directly (3):
- TRM9 (tRNA (carboxymethyluridine(34)-5-O)-methyltransferase): involved in, IMP PMID:27245397
- GCN20 (putative AAA family ATPase GCN20): involved in, IMP PMID:9234705
- GCN1 (Gcn1p): involved in, IMP PMID:9234705

Further genes annotated to more specific terms (7):
- WHI3 (mRNA-binding protein WHI3)
- DHH1 (DExD/H-box ATP-dependent RNA helicase DHH1)
- EFT1
- OAZ1 (Oaz1p)
- EFT2
- IRC3 (double-stranded DNA-dependent ATPase)
- ASC1 (40S ribosomal protein RACK1 ASC1)

GO term: regulation of translational elongation
Any process that modulates the frequency, rate, extent or accuracy of translational elongation.
Identifier: GO:0006448
Parent terms: is a regulation of translation
Regulates: regulates translational elongation
Child terms with annotated genes: negative regulation of translational elongation (3); positive regulation of translational elongation (3); regulation of mitochondrial translational elongation (1); regulation of translational frameshifting (2)
